regulation of intracellular signal transduction
Canis lupus familiaris, Gene Ontology annotations

Any process that modulates the frequency, rate or extent of intracellular signal transduction.

Identifier: GO:1902531
Synonyms: regulation of intracellular signaling cascade; regulation of intracellular signaling chain
Parent terms: is a regulation of signal transduction
Regulates: regulates intracellular signal transduction
Child terms with annotated genes: regulation of thyroid hormone receptor signaling pathway (1); regulation of TOR signaling (109); regulation of intracellular steroid hormone receptor signaling pathway (41); regulation of hippo signaling (32); regulation of peroxisome proliferator activated receptor signaling pathway (8); regulation of cytoplasmic pattern recognition receptor signaling pathway (90); regulation of canonical NF-kappaB signal transduction (182); regulation of MAPK cascade (360); regulation of retinoic acid receptor signaling pathway (7); regulation of calcium-mediated signaling (47); regulation of small GTPase mediated signal transduction (174); regulation of phosphatidylinositol 3-kinase/protein kinase B signal transduction (128); regulation of SMAD protein signal transduction (33); regulation of stress-activated protein kinase signaling cascade (17); regulation of vitamin D receptor signaling pathway (5); regulation of protein kinase C signaling (6); regulation of nitric oxide-cGMP mediated signal transduction (2); regulation of cAMP/PKA signal transduction (32); regulation of endoplasmic reticulum unfolded protein response (15); regulation of non-canonical NF-kappaB signal transduction (46); regulation of signal transduction by p53 class mediator (43); regulation of cell cycle checkpoint (20); regulation of hypoxia-inducible factor-1alpha signaling pathway (2); negative regulation of intracellular signal transduction (432); positive regulation of intracellular signal transduction (649); regulation of SREBP signaling pathway (7); regulation of intrinsic apoptotic signaling pathway (80)
Aspect: biological process
Further genes annotated only to more specific terms: 1172
Evidence codes: IBA biological aspect of ancestor; IEA electronic annotation

Genes annotated directly (1):
- ANKRD54 (ankyrin repeat domain 54): involved in, IBA; IEA

Genes annotated directly: involved in, IEA (15):
- BIRC3 (baculoviral IAP repeat containing 3)
- ROS1 (ROS proto-oncogene 1, receptor tyrosine kinase)
- MAPKAPK5 (MAPK activated protein kinase 5)
- A0A8I3NGQ0
- C1QTNF3 (C1q and TNF related 3)
- MAP2K6 (mitogen-activated protein kinase kinase 6)
- HSF4 (heat shock transcription factor 4)
- VAV2 (vav guanine nucleotide exchange factor 2)
- TEK (TEK receptor tyrosine kinase)
- MAP2K3 (mitogen-activated protein kinase kinase 3)
- NFAT5 (nuclear factor of activated T cells 5)
- A0A8I3SCQ1
- MAPKBP1 (mitogen-activated protein kinase binding protein 1)
- LRRK2 (leucine rich repeat kinase 2)
- RASGRP1 (RAS guanyl releasing protein 1)

Genes annotated directly: involved in, IBA (16):
PPM1K, RASA2, SAMD5, SASH3, TIPE2, NF1, RASAL2, RASAL1, DAB2IP, RASA1, RASAL3, SYNGAP1, TIPE3, PPM1D, SAMSN1, RASA3
